Gene class: Blood expression cluster 29: Non-specific - Unknown function
Species: Homo sapiens
Database: Human Protein Atlas

Genes (401):
ZFAT, NIT1, TMEM219, IL18, SMG9, SLC66A1, EMC2, P2RY14, CNOT3, LAIR1, SLC47A1, TMEM53, TDG, MAD2L2, NDUFAF5, CUEDC1, RAE1, PSMA7, DYNAP, RREB1, PIN1, MPV17L2, DCTN2, ATP6AP2, CCDC22,
POLD4, DTX4, CD24, SLC25A20, SSNA1, TPRA1, MTOR, ZNF511, MPST, GOLIM4, VPS25, CD300LB, RILP, CHRFAM7A, GSN, CARD19, VRK2, RMC1, PLA2G15, AP2M1, SERPINB6, MFSD12, FTL, CLCN7, CEP162,
CLPTM1L, GCNT2, CORO1A, IRAK1, AREL1, GPAA1, MDM4, CS, ERCC1, BABAM1, KCTD5, ENSG00000142539, EGLN3, ATP5MF, ATP5F1E, MRTFA, SPAG7, MED14, TTC9C, PWWP2B, IFT70A, ENO3, SOCS6, RBM8A, PIP4P1,
DAG1, COPE, PEX10, STEEP1, XXYLT1, SERTAD2, LPAR1, SMPD2, OS9, FUZ, LBHD1, CLEC12A, AMMECR1L, AGPAT2, BIK, SPSB2, MLEC, AGPAT1, AGGF1, ATP5ME, SMPD3, PFN1, NEK6, GCNT1, SCAND1,
PARVG, RUNDC1, TPI1, NUDT22, CLCF1, KIAA0930, LAMTOR2, MYCBP, RALGAPA2, MRPL28, LARP4B, NDUFA2, DUSP23, E2F4, ZSCAN5A, MED22, SLC37A1, ANAPC15, MORF4L1, ABCA7, HYCC1, ENSG00000288053, GPN3, POLR2F, PHKB,
TRAPPC12, SIRT6, ENSG00000284292, LRRC59, ATOX1, UNC93B1, H1-10, DET1, TMEM242, CYSLTR1, FBXL6, SLX9, YIPF2, SOWAHD, TMEM138, VPS33B, SIGLEC16, DPM3, CCS, RNF5, EFTUD2, PPFIBP2, HAAO, LZIC, TMSB10,
RAB4B, POLR2J3, CLASRP, ACER3, CCDC24, SELENOS, SNX3, POLR2E, MRPL18, NDUFB2, IFT52, CFL1, ALDH16A1, ZNF223, B4GALT7, SIPA1L3, PCMT1, PTPN6, NIPAL2, TIMM8B, GAPT, STEAP3, LEMD2, EOLA2, NHLRC4,
GNPTG, DNM2, NDUFA3, WDR81, DAPL1, POLE4, UBE2L3, DLGAP4, REPS1, YIF1B, SAP30BP, JAZF1, C1orf35, RNF220, NOTCH2NLA, PTGS1, CBX8, RASGRP2, RCAN1, SUMF1, SH3BGRL3, TSPAN31, FIS1, NDUFAF1, FTCDNL1,
SLC35A2, EIF4EBP1, VAPA, CHKB, PREB, HIGD1A, MOB1B, AK2, COQ9, MARCHF1, SNX17, RIPOR1, AMDHD2, CFAP119, UQCRC1, INAFM2, NEDD8, PDXP, ZDHHC7, SCRN1, COX5B, SWAP70, TRAM2, ABHD6, SUPT6H,
GPR108, ZNF326, USP32, BAD, PMP22, FADS2, NR1H2, VAC14, TBX19, DCAF7, IFT122, HUWE1, ADCK1, CCDC112, DPM2, LMNB2, PGM2, LSM10, C1orf162, PFDN2, POLK, VKORC1, SERF2, MTFR1L, DNAJC8,
ELOVL1, ERLIN2, SCO1, NAPA, IKBKB, HSPA4, RRAGC, AP2S1, MAML1, PFKM, ARRDC4, FES, TRIM33, CHPF2, TAF8, SCPEP1, ADPRS, PSMD9, TAF11, DDRGK1, RPS19BP1, PGLS, CYREN, BAP1, FBRSL1,
OGFOD3, DBP, DNAJB11, TMEM134, PPP1R26, RPS6KA2, ZNF432, CHAF1A, GUCD1, SYCP2L, OTUD4, GGN, ZNF555, PGRMC1, DAGLB, PRKCSH, NUDT3, RIOX1, SNX30, SLC16A13, JAG1, ANP32A, MCCC1, SCAMP4, ACCS,
PLA2G4A, MIOS, CCDC124, JOSD2, EI24, HM13, TNNI2, FASTK, LYPLA2, SNRPD3, ZNF580, RMND5B, PIGS, CETN2, GET3, RANBP10, PCNX3, SH3GLB2, NICOL1, KDM1A, ATP5MJ, C22orf39, SUSD1, RPS6KA1, MLF2,
NFATC1, SPNS3, RNF181, CUEDC2, ZNG1B, CHCHD10, RRBP1, TENT5A, PLD4, GPX4, MRPL41, RBMS2, MZT2B, DCXR, ZNF197, ARPC1B, ATP6V1F, SERTAD1, ADGRG5, SPINT2, HMGN2, HEATR6, STK11IP, HSBP1, PIGT,
TMEM131, CMTM7, SLC38A7, NUDT17, ADI1, USP12, RNASE3, ZNF738, BEGAIN, TOR2A, ENY2, CADM4, TIMM17B, ATG4D, METTL21A, CDK2AP2, DEPDC7, PFKFB2, LOC128706666, ATP6AP1, NUDT5, NME4, KLHDC3, GNB1, TMEM80,
HDGF, HHEX, SNF8, FEZ2, PROCA1, RSRC1, RFXANK, MICU1, PARL, GLRX, HMGCS1, DDT, KIF13B, SUPT5H, TOP1, AFTPH, TMEM179B, TPM3, REPIN1, ZDHHC3, ST3GAL2, ENSG00000267748, PRKCD, PRDX5, FKBP1A,
CLN3
